platelet-derived growth factor receptor activity
Homo sapiens, Gene Ontology annotations

Combining with platelet-derived growth factor receptor ligand and transmitting the signal across the plasma membrane to initiate a change in cell activity.

Identifier: GO:0005017
Synonyms: PDGF receptor activity; PDGF-activated receptor activity; PDGFR activity; platelet-derived growth factor-activated receptor activity
Parent terms: is a transmembrane receptor protein tyrosine kinase activity
Child terms with annotated genes: platelet-derived growth factor alpha-receptor activity (1); platelet-derived growth factor beta-receptor activity (2)
Aspect: molecular function
Evidence codes: IEA electronic annotation; TAS traceable author statement

Genes annotated directly (2):
- PDGFRB (platelet derived growth factor receptor beta): enables, TAS PMID:2536956; IEA
- PDGFRL (platelet derived growth factor receptor like): enables, IEA

Further genes annotated to more specific terms (1):
- PDGFRA (platelet derived growth factor receptor alpha)
